Organism: Caenorhabditis elegans
Source: WormEnrichr library GO Biological Process GeneRIF Predicted zscore
Set type: genes predicted for the term from their co-expression with genes already linked to it

Genes (200):
drp-1, M01B12.4, dagl-2, klp-18, eif-2A, mrp-4, nhl-2, snf-6, lat-1, F31F6.3, usp28, vacl-14, C04B4.2, hrde-1, pup-2, unc-40, vab-1, lin-41, B0511.12, wve-1, oops-1, dnj-5, zif-1, F55A11.7, chc-1,
cpb-3, num-1, mex-5, vps-50, gld-4, sel-5, clh-5, npp-12, rskn-1, tol-1, puf-11, klp-15, mrck-1, nos-1, ikke-1, rev-3, pak-2, ttc-17, F56C9.10, gyg-2, meg-2, crml-1, F31F6.1, fbxa-170, memi-1,
osta-3, slmp-1, npp-14, pqn-87, cey-2, vps-35, kin-4, ZK688.5, maph-1.3, F26G1.1, dhhc-8, puf-5, egg-6, rml-1, puf-10, egg-3, tmem-131, let-99, sup-17, memi-2, F22G12.4, aka-1, cpg-1, vps-16, par-3,
ptc-1, F41H10.3, tdc-1, dab-1, Y50D7A.8, Y48G1C.8, W06B4.1, hmp-2, gla-3, puf-3, gldi-3, sqv-5, imb-2, cip-2A, ing-3, cpar-1, hxk-1, abi-1, fcho-1, mtm-3, R10E4.11, morc-1, trcs-1, ima-2, hmg-12,
pgap-1, Y41E3.1, cdc-48.1, wago-1, D1044.6, F33E11.3, zyg-11, sur-2, par-4, tric-1B.2, K12D12.5, W04A8.6, C06A1.4, puf-6, deps-1, ilcr-2, let-711, T24D1.3, F45F2.10, gsox-1, rme-2, Y56A3A.16, usp-4, lin-5, lin-36,
gldi-2, F31F6.2, oma-2, cgh-1, zyg-9, egg-1, ubxn-3, F02E8.4, memi-3, marc-3, unc-71, meg-1, mex-1, set-9, Y41D4B.4, dgtr-1, C27D9.1, sumv-1, tbc-2, trcs-2, klp-7, F33G12.3, pipp-4P, spn-4, glp-1,
rpn-1, samp-1, F23D12.2, ptr-2, ent-5, maph-1.2, nemp-1, mex-6, M04F3.5, picc-1, npp-9, bris-1, cbd-1, attf-3, uba-1, gon-14, R04D3.3, prg-1, gln-5, xnd-1, ubxn-6, znf-236, icp-1, gld-3, acs-13,
maco-1, tcc-1, fnip-2, srgp-1, inpp-4B, meg-4, ufd-3, pod-1, T23B12.6, mip-2, orc-1, K09E3.7, rbc-2, puf-7, efa-6, mrp-7, hum-2, ced-3, usip-1, cpg-2, cogc-1, C32D5.10, bath-40, mre-11, C01F1.6

Gene set: positive regulation of cell maturation (GO:1903431)
